Organism: Schizosaccharomyces pombe
Source: Gene Ontology annotations
Aspect: cellular component
Evidence codes: EXP inferred from experiment

Shown not to apply (2):
- nup211 (nucleoporin nup211): is active in, EXP PMID:32848252
- alm1 (nucleoporin Alm1): is active in, EXP PMID:32848252

Further genes annotated to more specific terms (9):
nup61, nup124, nup107, nup60, apq12, nup132, lem2, les1, cut11

GO term: mitotic nuclear bridge
A narrow constricted region of the nucleus that forms around the anaphase spindle during closed mitosis, and connects the main portions of the newly forming daughter nuclei.
Identifier: GO:0140510
Parent terms: is a cellular anatomical structure; part of nucleus
Child terms with annotated genes: mitotic nuclear bridge stalk (1); mitotic nuclear bridge midzone (8)
